GO term: polyamine transmembrane transporter activity
Species: Xenopus tropicalis
Database: Gene Ontology annotations
Description: Enables the transfer of polyamines, organic compounds containing two or more amino groups, from one side of a membrane to the other.
Identifier: GO:0015203
Parent terms: is a transmembrane transporter activity
Child terms with annotated genes: ABC-type polyamine transporter activity (1); putrescine transmembrane transporter activity (1)
Aspect: molecular function
Evidence codes: IBA biological aspect of ancestor; IEA electronic annotation

Genes annotated directly (1):
- slc45a4 (solute carrier family 45 member 4): enables, IEA

Genes annotated directly: enables, IBA (9):
atp13a2 atp13a3 atp13a4 atp13a5 atp13a5l atp13a5l.2 atp13al LOC100494846 LOC116406486
